Organism: Homo sapiens
Source: Gene Ontology annotations
Aspect: molecular function
Evidence codes: IEA electronic annotation; ISS sequence or structural similarity

Genes annotated directly (1):
- DUS4L: enables, ISS; IEA

GO term: tRNA-dihydrouridine20b synthase activity
Catalysis of the reaction: a 5,6-dihydrouracil20b in tRNA + NAD(P) = H+ + a uracil20b in tRNA + NAD(P)H.
Identifier: GO:0102267
Parent terms: is a tRNA dihydrouridine synthase activity
